# SLC4A8

Organism: Homo sapiens
Source: miEAA, NPInter mature

microRNAs (31):
hsa-miR-1178-3p hsa-miR-942-5p hsa-miR-216b-5p hsa-miR-15a-3p hsa-miR-767-3p hsa-miR-500a-3p hsa-miR-548v hsa-miR-1248 hsa-miR-188-3p hsa-miR-4267 hsa-miR-222-3p hsa-miR-557 hsa-miR-1182 hsa-miR-466 hsa-miR-187-3p hsa-miR-579-3p hsa-miR-574-3p hsa-miR-450b-3p hsa-miR-4289 hsa-miR-4308 hsa-miR-543 hsa-miR-2053 hsa-miR-367-3p hsa-miR-335-3p hsa-miR-1231
hsa-miR-221-3p hsa-miR-211-5p hsa-miR-3187-3p hsa-miR-507 hsa-miR-1267 hsa-miR-204-5p
